# coronary vein morphogenesis

Organism: Gallus gallus
Source: Gene Ontology annotations
Aspect: biological process
Evidence codes: IEA electronic annotation

The process in which the anatomical structures of veins of the heart are generated and organized.

Genes annotated directly (1):
- NOTCH1 (notch 1): involved in, IEA

Identifier: GO:0003169
Parent terms: is a venous blood vessel morphogenesis; is a coronary vasculature morphogenesis
